Set: SOX9
Species: Homo sapiens
Database: Harmonizome dataset ChEA Transcription Factor Targets
Description: SRY (sex determining region Y)-box 9. The protein encoded by this gene recognizes the sequence CCTTGAG along with other members of the HMG-box class DNA-binding proteins. It acts during chondrocyte differentiation and, with steroidogenic factor 1, regulates transcription of the anti-Muellerian hormone (AMH) gene. Deficiencies lead to the skeletal malformation syndrome campomelic dysplasia, frequently with sex reversal. [provided by RefSeq, Jul 2008] (NCBI Entrez Gene Database, 6662)
Link: http://www.ncbi.nlm.nih.gov/gene/6662
Set type: transcription factor
Association: target gene-transcription factor associations from low-throughput or high-throughput transcription factor functional studies
Measurement: association by data aggregation

Genes (3063):
C11orf91, SCAMP3, KIAA0319L, SYT5, TRPM3, SLC33A1, GPR132, SOX6, SAPCD1, DAND5, AGPAT1, GRAP, OSR1, SLC67A2, WASF3, HIF1A, LRWD1, SFXN5, PRSS23, SMARCC1, CD99L2, TESK1, YWHAQ, GGTA1P, LYRM1,
PI16, ACAD11, REX1BD, TNFAIP2, GTSE1, CEP19, CNNM4, FGFR2, NRIP3, TRPM2, GUCA2A, PYCARD, TBC1D8, REPIN1, GABRD, PDCD2, CIB2, SMTN, MAB21L3, IQCC, TSR3, SEC11A, NUDT2, SH3BGRL2, NCKAP5,
ARRDC1, FAM117A, RCCD1, CTH, SFSWAP, TBC1D15, RBSN, VAMP5, TBC1D2B, HEXIM1, TTC5, RAB4A, FIGLA, ADGRV1, DIPK1A, PCDH7, RHOF, EPO, TPSB2, KCNMB1, ZDHHC8, DST, ALG1, FAT2, REEP5,
FARP1, STEAP4, FIS1, CA8, FBXO2, CDKAL1, TCP11, IMPA2, GPR158, PON2, KCNJ5, TMEM25, MACROH2A2, IFITM2, KRT32, SRP14, GATA6, ASMT, SEMA3C, DFFB, MIF4GD, MITF, PRSS51, SMARCAD1, ECM1,
COL14A1, API5, SNAP25, PPT2, ANTXR1, NGLY1, ASIC4, TBC1D24, TMEM135, FOSL2, CERT1, ST6GALNAC3, DBNDD1, ABLIM1, HHAT, MSRB3, ARFGAP3, IL31RA, PHOSPHO1, KPNA3, NAT10, AHCYL2, CNOT6L, WWOX, TMEM11,
KIAA0930, GARIN5A, CDK2AP2, CLPP, NEBL, TMEM161B, ATL2, HSP90AA1, MYL4, SYNC, PADI3, ASIC3, TP63, MAP3K2, PTPRK, FBLN2, NUB1, NSUN2, TM4SF20, PACSIN1, WWC1, TRPV1, PCCB, BOC, ITGA2B,
PSMD14, SLC35H1, TP53INP1, CLDN12, EHHADH, DIO1, AKAP4, CEP55, SEPHS2, AK1, FGF13, CORO2A, HERPUD1, TMCO4, B3GNT3, IARS1, SOHLH2, MOSPD1, KRT31, SEPTIN11, ZNF449, KCNK2, ACO2, TMEM106C, MGAT1,
ARHGEF10L, PLA2G6, ANXA5, CRACR2B, CRABP2, MATN2, GPX4, GDF7, G3BP1, GOLGA7, FAM174C, EGFR, CEP15, RHOQ, HRH3, STX12, PPTC7, TEKT3, STON1, FZD8, RAB24, MEF2A, MTERF4, SULT4A1, UBE4A,
SULF2, NXF1, PXYLP1, TSPAN10, PRKCD, CMTM5, SCFD2, EIF2S3, MMRN2, MYO18A, ATG101, GRK1, EXT2, PTPRF, ABHD12, UQCRQ, DUSP6, PLEKHM3, NDRG2, ASAP1, SERPINB8, SLC5A11, GNG2, ATP6V0B, SERPINB2,
NTHL1, SIX6, FBXO36, SLC2A12, TFAP2B, DGKI, GUCY1A1, SLC35B1, RANBP2, SMARCA2, ALDOA, CSTB, SPOCK1, CD72, NOL10, HOXA5, ARHGAP45, SPSB3, HPN, IL25, BTBD9, SLC13A5, INPP5E, KCTD16, ARIH2,
CCN2, MTMR12, JADE2, CCR6, CDH23, GPR119, UBE2Z, ECEL1, CHDH, DYNC1H1, SLC35F6, RNF144B, EXOSC9, DOK7, SEC14L1, CTNNB1, MCM7, PITPNM3, OGDHL, FRY, KCNK9, PGPEP1, RAB11FIP2, TACC2, CSNK1E,
CYBA, EMP2, ID1, CSDE1, ELMO2, AVIL, DIPK1C, DGLUCY, MORC2, MRPS34, FXYD3, RHOT2, SCARA5, BCAM, SIAH1, ZFP36L2, IL3RA, CCRL2, UNC93B1, CRIP2, CDKN2AIP, THSD1, VPS25, HNRNPC, COL4A1,
ARHGAP27, TRPC4, CTDSP2, ERBB3, SIX1, ARID1B, FOXL2, EPRS1, IGSF23, PAWR, SLC12A8, TSPAN3, NAXD, GPC3, MEA1, POLR2E, OSM, PTPRG, NUP98, RELB, KCNG4, THSD7B, AGL, HDIP1, PPP1R7,
MROH8, MAP1B, DCP1B, MED13, GRIN2A, FOXI1, KRT24, PNMT, RALGDS, RELCH, DLL4, EXOC3L4, RBM25, FLT3LG, BANP, NRBF2, NUDT18, RNMT, TUBAL3, RBKS, SYT8, ATRAID, PDK2, EGFL7, FAT4,
MYO5A, GNB1L, TAF6L, PRELP, CRELD1, PADI1, SLC30A1, SSTR5, KIF21B, TANC1, ZBTB7C, SLC3A1, RNF20, SYPL2, PCDHA11, GTF2H3, HOMER2, SH3BP1, RAPGEF4, CDV3, NIBAN1, IL17B, PIEZO2, TYRO3, SNRPA,
CREB5, CLDN8, MYOF, PDZD2, SDC1, KIFBP, LCN9, FOXC1, GPSM2, OSBP, RANGAP1, STK10, KLF9, APOC4, VPS13A, SACK1A, DOCK2, DKK3, TMED10, GPR84, RMI1, PROKR1, GDI2, ATP4B, LEFTY1,
SAMD12, SLC16A11, SOD3, FGFR1, GRIPAP1, PWWP2B, RNF123, CPEB2, RUNDC1, UPK1A, PARD3, SYNJ2, WTIP, KIF9, DDC, SLC6A6, MPHOSPH9, SPEG, OLR1, POU5F1, AUTS2, PRICKLE2, CAVIN3, CDKN1B, DNAJB8,
DNMT1, KDM3A, HNRNPF, TRMT44, CHD7, MSRA, SLC26A11, SEZ6, GPR146, CYLD, C9, PTGIS, FANCB, MRPS14, PODNL1, KEAP1, SPIN4, VPS33B, AK3, UTP14C, SLC9A9, SERF2, OSBPL10, DUSP8, GALNT18,
SOX8, CIAO3, NSMF, GRIK4, C19orf67, TBCB, CRYGC, MAFF, PXDC1, TSPAN32, BGN, BTBD10, MCM2, STK26, TRPA1, SEZ6L2, MFGE8, MAP3K3, TIAM1, RNF141, NAV2, TMEM167B, TTLL12, CHST11, STXBP6,
PPIF, IK, VSNL1, WDR24, ZNF280D, REXO2, IQGAP1, NYAP1, NISCH, WNK4, ANO4, SARDH, VWA2, RABL3, UQCC2, ARPC5, FOXL1, FOXE1, MIS12, SPSB1, EIF2AK3, CNTNAP2, CLEC14A, PKD1, ZC3H15,
WWP2, LTV1, ESPN, C11orf65, GLI3, NELFE, CYCS, ACOT11, IGF1R, ITM2A, TARS1, CLEC4M, DAXX, SSX2IP, MRGPRE, DMWD, HSPA12A, LSS, MRPS11, EPHB2, RAI14, MB21D2, DNPEP, IL2RG, SYNE4,
MEGF6, SOCS3, KIF5A, EFNA2, ZNF488, INTS14, CITED2, FOXP3, EML3, PAQR4, POLI, TSPAN11, SEC11C, VPS39, VWA7, MEIS1, PTRH1, D2HGDH, ZNF282, MEF2D, MYADM, SIT1, ADAMTS10, TSPAN2, MCOLN2,
CPLX3, COL17A1, PHKA2, SERPINB10, SCD5, LCMT1, NOTCH2, ANKS1A, THBS2, TMCC3, AP1M1, RACGAP1, TIMM13, XDH, ZFHX3, ZFYVE27, NR1D1, SLC22A20P, JAK1, MXD4, GTF2B, MEDAG, ARHGEF5, SNRPD3, BNIP3,
GPC6, TOP1MT, PFKFB3, DPF2, NRK, NXNL1, GCLM, DEFB128, IL1RAP, CPE, MMP11, TSSK3, BARX2, ADCYAP1R1, TSPAN9, SCRN2, MXD3, CDC73, PPP1R1B, TNFAIP3, METTL16, ZNF367, PDGFRB, MAPK6, LRCH4,
RP1L1, DCUN1D1, TEAD1, ASPHD2, BIRC5, LPP, NABP2, KCNMA1, CLDN19, CIC, FSD2, LATS2, FANCD2, DYNC2LI1, HIPK1, DNAL4, MAT2A, RHBDF1, NSMCE3, DPH2, SLC22A8, INCENP, RNF170, UTP25, SMOX,
NCKAP1L, HLA-DMA, B3GNT1, GALK2, KRT17, ETL4, KHDRBS3, SIPA1, PRKCE, KMT5C, CAV2, GTF2E1, CCN1, ZFP57, DEPDC1B, PANK4, TMEM125, PTBP2, AP3B2, CDK5, GPBP1, COL18A1, ELOVL6, TANGO6, PAQR8,
PLIN2, TNRC6C, SCTR, AGFG2, KCNC4, FSTL4, ATP6V1C2, ALDH1A1, EFS, AANAT, TAF9, ATIC, DBP, SLC7A1, CIAO1, WDR75, AHNAK, PISD, SYT1, BMP4, TGFBI, NCLN, PCK2, SNX8, PIGZ,
RPS6KA5, SRD5A2, WFDC3, MFSD11, AIFM2, RIMS1, OSBP2, TMCO6, CENPH, NKRF, CCDC102A, CTSW, LBH, DPM3, SPINK5, NUP62, MFAP2, CHRM4, AKNAD1, BHLHE40, SH3RF2, SLC6A3, ARHGAP6, ANKRD6, CYP2S1,
MIDEAS, GRID2IP, MRPL37, CARS1, KIFC3, TAC1, IRX5, LTA4H, KLHL26, DCAF6, RAPSN, RPS15A, TRIM29, SCRIB, NUCB1, LRIG3, TMEM154, P2RY6, B4GALNT3, DERL2, SYT14, NPSR1, ENPP7, MAP6, RASSF7,
SEMA6A, PRMT2, CRIM1, EPB41L4A, AFDN, STX5, DGKB, APOOL, ETV6, HDLBP, ANO2, TLE4, PTGES3, NDRG1, SRGAP2, TBKBP1, SAP130, PDLIM4, PLPP7, OXTR, DCXR, SIVA1, SNAPC4, TRIOBP, CNN2,
YRDC, SASH1, MYBPH, CXCL2, FLT3, AIG1, KIAA0513, CYP39A1, PRPH, ITSN1, MECR, MID1, FKBP2, PALMD, ZNF12, APOM, GNAI2, DIAPH1, WEE1, TRIM65, TIMP2, COLEC10, SAMD4A, KATNBL1, PLSCR2,
LHFPL7, PEX10, KCTD5, NFATC1, GCNT2, SRP9, GPNMB, CTTN, FBXL17, RAB11FIP5, GP9, PTPRVP, RPL7, KDR, CARD14, ALOX12P2, SLIT3, UCKL1, CLDN10, PABPC4, HMGA1, CTSL, TIMM8A, TSPAN18, CLDN4,
UPB1, CATSPERD, EID3, ILF3, SDF4, NOL3, PLPP1, FGD6, PRKCH, MAP3K21, GAB1, RBL1, PXK, VGF, ZHX2, HNF4A, CNPPD1, MXRA8, FAM135A, VAC14, CPNE7, AP5S1, LEP, VGLL2, TCF20,
FRYL, ZDHHC9, KREMEN2, GHITM, TRIM3, FMN1, ADGRE5, MAP3K1, ACOT7, SCNN1A, COL5A3, SVEP1, PIGT, NUDCD2, MEGF10, LYPD6, ACTR3, TPST2, AARS2, MAMDC2, CA4, UPF1, ATP1B4, EPB41L5, TRHDE,
USP10, S100A16, RPS6KA3, NCOA3, NEFM, AQP7, HOXC5, PALB2, LDHAL6B, NSL1, STOX2, USP54, DMTF1, EHF, PITPNM1, TACR1, SERPINA3, IL22RA1, TNNI1, AQP9, CACNB4, PPP1R9B, ZFP82, PCBP3, WFDC1,
PCDH18, TEAD3, MAP1LC3B, ALDH4A1, CAV1, SH3BGRL3, SLC24A1, MLH1, RRP15, OTP, TMCO1, RUNDC3B, EMC4, DTX4, DMAC2L, ZFC3H1, P4HA2, VSTM2L, TRIM25, MPG, BAD, LRRC40, BORCS8, KCND2, SCEL,
GRHL2, RFXANK, GOLT1A, TMEM26, SF3A3, TMEFF2, RRAD, OXCT1, CHD9, GNAZ, CSRNP1, DLGAP1, HDAC11, SLC44A4, ZNF704, ANAPC2, LONP1, APOC2, KRT6A, YJU2, SLCO2A1, CCND1, TBC1D20, DDX20, ENPP1,
CYP27B1, SLC5A10, FGF20, SRGAP1, PRPF39, NEUROG3, KREMEN1, SLC6A19, CASQ2, LINGO1, CORO1B, NUP93, CD9, SYTL2, GDAP1L1, MAP2K2, DYNC1I2, IGSF1, S100A4, CD163, RPS21, ADAM15, CTTNBP2NL, BCS1L, PKM,
RBX1, PTTG1IP, FBRSL1, PRRC2B, HVCN1, RHOJ, SSR4, BLVRB, GSN, OR13C8, SLC10A6, BSDC1, TUFT1, VCP, ARID4A, CA9, ZFYVE19, TMEM41A, TGFA, ST8SIA4, ANKRD39, POU3F3, MEX3D, IRAK4, OTUD5,
SENP3, LRMDA, CCDC28B, TXLNA, PDXK, PCYT1A, SDF2L1, LIMD1, EEF2K, PLCG2, CDS1, SSC5D, SLC6A1, NAPRT, MIDN, GATAD2A, NIPA1, TMEM170B, GAREM1, CDH15, SAMD4B, TRPS1, ANO3, SBF1, NCF4,
SERPINB5, SPPL2C, UBAC1, CLN3, KYAT1, DDAH1, ANKFY1, ANKUB1, CAMK2G, SUMF1, ANXA8, RHO, CCDC33, LGALS9B, VPS53, UGT1A1, PDCD7, SLC33A2, NDUFC1, OGFOD3, LIF, TTC39B, TMEM127, SORCS3, PTPRE,
SMIM1, FAM124B, NPFFR1, TENM4, PBX2, SLC29A2, PERP, GALNT11, ACTB, TUBGCP5, STK11, ATP1A1, PNPLA1, AGO3, FUT8, PALM, DPT, AP4M1, TK1, SUFU, SNX7, KRT79, EFNB3, TMEM192, MBNL2,
LBP, IFIT1, CTSK, COMMD2, STIM1, RAB18, ATG2A, MND1, KCNK10, MUCL3, TMEM119, LSAMP, LEMD2, NCALD, PARP8, MAP3K20, NFIX, MGAT4B, MARK4, COX19, CYFIP2, FUT7, TMEM131L, NCF1, WDR72,
ENTPD2, ALDH1L1, SOSTDC1, TFAP2A, MARS1, EPHB4, THBD, LCP2, TPT1, TAFA4, IGFBP4, VKORC1L1, PLXNA2, SESN3, EPHB1, HSPB6, INO80D, ME3, PRCC, ICAM4, EGFL6, DAPL1, NMU, RPS7, CYP27A1,
HOXB2, WDR74, RGS12, SLC22A7, ZNF780A, PDE4B, PPP3CA, RETREG2, RASA4, PI15, PNCK, TIGD3, RREB1, CEP85L, TXNIP, ATG7, BCAR3, POU2F3, TRIM45, BNIP3L, KAZALD1, TMEM82, MRPS15, THYN1, HAUS3,
LCK, OARD1, PEX2, RNF128, IPPK, PSPN, SOX15, WDR11, SCOC, TOP2B, CPNE8, C1QC, TPSG1, LMNA, SELENOW, SCX, NRDC, RIOX1, MAX, FOSB, RABGGTB, THBS3, HOXC4, HCFC1, HEY2,
TAGLN2, HAND1, SDAD1, LARS2, ASB1, CAPZA2, GPR15, NUCLEOLIN, RWDD2A, ERCC8, MAPK4, NFX1, GNAL, LHX8, SMYD3, GLRX3, NUDT1, CALML3, CARF, DGKZ, DUSP28, IGFALS, SLC1A4, BMPR1A, STBD1,
PLXNB2, ALDH3B1, MANEA, GRK3, RABGAP1L, TSR1, TSSC4, EDNRA, FZD7, MEIS2, ARID5B, ZNF692, SLC7A6, TRIP6, COL2A1, MAPKAPK3, KCNJ15, MEX3B, IL36R, ATP7A, ACAN, NKX2-3, ANXA6, TMEM65, ABTB3,
IZUMO1, ELF3, ATOX1, PNOC, TBX10, KCTD1, BRD9, GJA3, MBNL3, NOL4L, PLCB1, PRKDC, NHSL3, SPRED1, NFASC, RINT1, BCL2L1, SUSD2, P3H2, RASGRP1, ADRA2C, JUP, ZFYVE21, PANK1, AFG3L1P,
TXNDC17, GOT1, TMUB1, PCNX1, NABP1, NAGPA, CDCP1, NDUFS4, TRAPPC3, TFCP2, CNOT9, DDX6, DEF6, GUCD1, DGKQ, ASIC2, DDX19A, FNTB, TAF10, WDR45B, TCAP, FAM193A, CYP2B6, MYO9A, PCGF6,
GPR101, PHF19, PPP1R14B, DOCK8, MRGPRF, RBM20, PIEZO1, UNC13A, IGSF21, ACAA2, DLX5, DHFR, ATP2B2, ZCCHC8, PSMD5, GJB5, CSGALNACT2, C11orf68, PIGU, CALM1, TAS2R13, CCDC38, RASIP1, PPFIBP2, LAMA3,
KY, SESN2, SDHB, TOB2, ATF7, CHST9, PEF1, NPLOC4, ZMYND8, CRTC1, SLIT1, CTDSPL, UBE2Q2, NCAPH2, COL4A2, SHOC2, CTDSP1, IFFO2, RFX1, BEND3, ENKD1, SLC31A1, FKBP5, SLCO5A1, LCORL,
C1QA, EYA2, NOP16, MACROD2, RP2, U2AF2, DCSTAMP, GGNBP1, CYP26B1, ACTN1, ETNK2, WFIKKN2, RORA, ART4, CXCR3, UCP3, PPP1R3C, RPL18A, SLC45A2, SEPTIN7, RBM22, TRAFD1, IL15RA, SURF2, OTUB2,
PRDX3, DMKN, KLF13, HMGB1, GKN1, MSH5, LCN10, CNIH3, GPR139, SPTBN1, CORO2B, UGGT1, ATP9B, CHGA, CAPN6, ARAP1, SIGIRR, ARHGAP26, LPCAT2, PDGFA, DSG3, ATP2A3, BICD2, ITM2B, RAB11FIP4,
CPLX2, KIRREL2, GOSR2, MBIP, ARHGAP42, LHX2, SKP1, UROC1, HSD11B2, POU3F1, HOOK1, KIF21A, PXN, COL24A1, FNBP4, SYMPK, FZD9, NUP43, MAP2K4, RAB3A, SC5D, TNS2, SLC39A10, SPG21, SMAP1,
SOAT1, TNFRSF25, GATA1, VPS29, NUP188, VEGFB, SLC25A14, SDR42E1, PGF, CRIP1, PDRG1, BAIAP2, RCC2, GNB3, ANKRD24, NPR3, CMSS1, RNF207, PDK3, ITGA1, ACP3, EFHD2, ZFYVE16, DAB2IP, GPSM1,
HS1BP3, SAA1, NOPCHAP1, SGCD, RING1, ID4, GTF3C1, SUMO3, STK24, CACUL1, IMPACT, MED12, MDK, HOXA9, GALR3, NARF, SLC25A34, TSPYL2, SLC16A14, SCG5, JPH3, MLX, CDON, CAST, INPP5D,
GJB4, KCNK12, IGSF11, ANGPT4, PDK4, RBBP8, DNAJB3P, ITGA2, GMDS, ISG20, SMOC1, TSC22D2, POP7, ELF4, ANK1, PPP2R5B, PRELID1, SCN3A, LTA, ITPR2, SUPT16H, FBXL8, MICALL2, SPAG5, CACNB3,
LGR6, ADAMTS16, PTEN, TSPYL4, MED13L, RSPH4A, FLAD1, DDX59, EFNB2, CLDN23, APP, ZNF595, PRKCA, OSER1, NR1H4, SLC38A11, CRYZL1, RRP1, FBXO28, BRAP, ISCA1, MPPED1, CDC42SE2, ZBTB16, YBX3,
HLA-DQA1, TMEM176A, IL11RA, IGFBP7, NF1, ADGRG1, PBX4, P2RY4, CKAP4, TMEM38A, HSF4, ZNF583, FHAD1, ANKZF1, MACF1, LRRC27, AHDC1, XAB2, DMPK, CD59, ABHD5, RPL23, LCN2, HSPA5, SPARC,
PIAS2, SEMA3E, ABCA1, LGR5, PIGQ, DNASE1L2, DNM3, REEP3, BLCAP, POPDC1, BSND, LMTK1, BUD23, CLCN6, MICAL3, ARHGAP44, ST3GAL2, ILKAP, FLNB, PIN4, NEDD4L, CACNA2D4, KCTD20, COL5A1, WIF1,
NUAK1, PLS3, VEGFD, COL8A2, C16orf54, ACTR1A, CUEDC2, ARK2N, C1orf174, FBXW5, NELL1, PCMTD1, MAP2K7, MICALL1, EFNA1, NAT14, SF3B2, CEP83, IFT43, TGFBR1, SRC, EZR, RPTOR, ZNF521, CHORDC1,
SPNS1, CLN5, PFKFB2, PGBD5, SPTSSB, ACE, TSSK2, MAGEE2, TNFRSF12A, NOL9, RIN1, NIPSNAP3A, KLRG1, LHFPL2, KIAA0753, APOC1, GOLIM4, ZNF768, RCOR1, SKIC8, ZBTB39, HENMT1, PHC1, ELMO1, RAPGEF1,
FOXA3, ZNF519, CHRNA4, BAIAP2L1, ERI3, OGG1, RMP64, HOXB1, CCDC3, SMCR8, RUNX1, LRRFIP1, ANAPC16, INCA1, PDZD7, TAX1BP1, ATXN1, RGCC, FHIP2B, EPHA6, RAB5B, TMEM88, LYZL4, PLEKHA2, OSGIN1,
TET3, TPD52L2, DICER1, MCF2L, PTBP1, KIAA1191, GTF2F2, CDK19, DUSP12, N4BP2, RYR1, ARMC12, ST8SIA3, NDUFA10, GNG7, LITAF, MTFP1, REST, SOX5, KIF2A, KRT18, CCDC40, LYPD6B, GRWD1, VIPAS39,
UFL1, IMPDH1, TMPRSS11E, WDSUB1, COMP, CAD, SSH2, TNS4, WDR35, AP4S1, TEKT2, ZFP92, CCDC9, WDFY4, RFFL, CAMK2D, TEKTIP1, SH2B1, IPMK, NDUFS1, SNX19, ADPRHL1, SPOCK3, KCNH3, PRKAG1,
PPFIBP1, MTARC2, LSR, MYEF2, ADCY7, KLHL5, XKR8, OR51B6, SLC7A2, GYPA, MYO1E, RANBP6, PNMA1, CRYL1, DSG2, COL4A3, CEMIP, IGLL1, DUS3L, CPT2, CD300LB, DPP6, PFN3, VSX2, JOSD2,
DNAJC4, HRK, OLFM1, BNC2, HSD17B12, EXTL3, ZNF687, HSPB8, PAGR1, LOC646862, PAX6, TTLL10, SYT17, IL18BP, ABHD2, XPO6, KCNB2, AKT2, ANKRD10, PUM1, B4GALT2, HDAC4, ZBTB9, ERCC6L2, FGF21,
MCCC2, DPF1, INTS11, NFIL3, HMGN2, RALY, FGF11, POLR1E, MVP, HOXA6, BSCL2, CLYBL, GPX1, ZNF208, OXNAD1, OTOP2, WBP1, POLD4, PLEKHF2, TRIM69, PCDH1, PPP1R1A, CCT6A, NTM, ORAI1,
DKK2, DUSP13B, SS18L2, ACHE, GPRC5B, CD248, PIWIL2, AGRN, HOXB3, CLUH, SLCO4A1, SLC25A26, RIMS3, RAD51B, BAHCC1, SENP5, GCFC2, SMG7, TSC1, LY6G5B, ALLC, GPBAR1, CANX, EVI5L, LIM2,
CD34, LDLRAD3, RUSC2, DAPK2, PIGC, LRRC24, CCDC59, AQP11, BRME1, CEP112, ALKBH7, FXYD6, TMEM234, USP2, SLC35F1, TIMM10B, SHKBP1, UBL3, STOML3, TIMCC, IFT25, COL1A2, ADSS1, SNAPC3, LIPE,
GALNT9, TEDC1, EPB41, CCDC121, PTPRU, LAPTM4A, ODC1, AKAP1, DAGLA, FEZ2, RNF126, TMEM140, TMEM239, NAA38, MTA2, SRGN, LOC102723545, BLOC1S1, MBD2, CUTA, OCM, PTPRT, BCAT1, AARSD1, RNPEPL1,
FKBPL, TPD52, EXT1, NXNL2, TRIM75, EMID1, CYYR1, SLC35D4, DOCK4, PREPL, MCC, FAM53B, MYDGF, DUS1L, CLSTN3, PPARA, SLC6A4, CBFB, BIRC3, CIRBP, MYBPC2, NFKBIE, FBXO25, RAB1A, CLIC3,
WNT2B, LGALS3, SPATC1L, RNF13, LAD1, PCOLCE, TNRC18, NAGS, EFNA4, ATRN, TBXA2R, F12, GC, PHYHIP, TTPA, LRRC45, MYBPHL, C6orf47, DMRTC2, EIF5A, CA3, ITGB6, FZD5, NCK1, ST8SIA6,
NME6, KCNIP3, CENPT, PNO1, PAX4, ETF1, PPP1R10, MERTK, ARNT2, IQSEC1, TEX2, RHOB, CSDC2, PCMT1, ESR2, THRA, DECR2, ILRUN, ZBTB41, DCAF5, GTF3C6, PPP2R5D, LMO4, ZNF213, ODAD1,
NUP50, RSAD2, PADI6, RAB40C, ARHGAP8, PYCR1, HDAC5, VILL, CPNE6, PRRT1, GALNT14, EVL, CST3, ITGA11, FAM171B, CRACDL, ASPNAT, ABLIM2, SLC25A13, ALK, ZC2HC1C, PLEKHA6, TRPV4, ATP1A3, XPNPEP3,
BMP7, CSNK1D, SEBOX, CLMN, PITPNA, AQP2, SHD, SRD5A1, INPP5B, LTBP3, KANK1, KRR1, KHSRP, SPHK2, MED1, CACNB1, GALNT15, RPS11, BAMBI, SEPTIN9, CACNA1C, SVBP, OPTC, ENAH, DYNLL1,
LRCH1, CIMIP6, RAB43, SP110, LRRC59, RAB31, GBP7, ETV5, VLDLR, ARX, SLC24A2, RNF139, SIRPA, EPHB6, ADCY1, TACC3, TBL2, SLC43A2, CFL2, SERPINB6, TCF7, PPP2R3A, EPCAM, GZMM, CCDC9B,
AGTR1, ISLR2, COPS7A, MAPK8IP3, TXNDC8, MAOB, GADD45B, GRINA, STX17, RCN3, LCN12, CA5A, POLE2, CYTH1, RHBDL1, ADGRG5, ADAMTSL2, COL11A2, PIGB, LRRC30, ITPR3, CAMK2A, TRIM59, TLE3, JMJD4,
VIT, FCGRT, EPB41L4B, ARL15, CASZ1, UBL4B, SCN5A, GPSM3, GPR137B, MICAL2, VCL, IFITM10, ULK4, DNAJC5, PKP3, MTOR, ANKRD55, SENP2, WT1, CROCC, SKA3, FBXL18, SACK1H, MAST4, BANF1,
TNNI2, HIVEP3, DENND2C, HSPA13, PNPLA2, CHUK, SLC20A2, UBL5, RBM15, SUCO, ARHGEF6, RAP1A, MRPL42, NME1, FAM168A, TENM2, AQP6, BARD1, DNAH2, RPAIN, DDR1, AGBL3, FAM167A, CIMAP1C, SNX20,
NT5E, TLX1, FRMD4A, DUSP14, MEX3A, AIFM3, PPP1CA, ATP1B3, CRYAB, PFN1, BCL7B, HIP1, PEAK1, ERGIC2, DEDD2, FLT1, TMEM95, BAG4, MAPKAPK2, ADGRG6, ITGA6, SLBP, PDE4A, PSAPL1, PALLD,
ABCA4, TAS1R3, NME4, EPB41L1, NPY2R, RBP1, CDKN1C, FGFBP3, TRIM14, FOXO6, TAC4, PASK, NR2F2, DEFB126, TLE6, PLXDC1, DENND4B, GNG13, CLDN11, HMCN1, ACVRL1, TBL3, HSPA1A, SCNN1B, MBD6,
MYBPC3, OPRK1, RERE, OPHN1, MBNL1, FXR2, POLN, PKN3, CFI, EIF3K, RNF150, BIN3, TPBG, CLIC1, CANT1, HOATZ, ZNF705A, RPS12, ARRDC4, MORN1, SGMS1, ACTRT2, CAGE1, C1QL4, NLRP3,
PIK3R5, CLIC2, MICU2, HSPA14, SEC22C, SHC4, MRTFA, RSPRY1, ISM1, MAPK8IP2, SPDL1, TRABD2B, MINAR1, PSMC3IP, RIOK1, FASN, XYLT2, ASB16, SLC25A10, IGFBP5, HS2ST1, CTBP2, AMOTL2, ELK1, PALS1,
GEMIN4, ELL3, ACTMAP, SUSD6, ARF1, FTO, PPP1R15B, LRP5, ATP6V1G2, BAG3, CDT1, MTHFSD, SP8, NUDT16L1, PDLIM5, RAB11B, FOXN2, SORBS2, CD5, TPST1, ADAMTSL4, MRPL45, SLC3A2, GYS1, ATF7IP,
SOX7, ERG28, SFI1, PDZRN4, CYP1B1, KAT7, CLEC2D, DHX9, PODXL2, RELL2, SLC22A12, NDUFB3, DSP, ICAM1, HS6ST1, FKBP3, DLD, SEC24B, RPS6KL1, TNFRSF13C, BNIP1, SNAP29, MRPS9, RFX3, SERPINE2,
HOXA2, CLN6, TBC1D14, PHLDA3, VAV3, CHRNB1, ABHD18, CHMP7, CHRNA7, FOXA1, GRHPR, NR1H3, LMO1, PTPN13, NDRG4, DCTN5, CALCOCO1, NAP1L4, PTMA, SKI, GALE, ITM2C, COPZ2, MTUS1, DSC2,
INHA, TBX18, C11orf52, ANXA2, VANGL1, IL10RA, GAB3, CDH16, CHRNG, BRCA1, SERPING1, ACSL3, TCF15, OR51D1, DNAJC30, ARHGEF18, KLHDC4, ARC, CCND3, GPC4, GALNT10, DPH5, QRFP, FAAP100, MAN2C1,
WASF2, RPL24, BCL9L, ARHGAP18, CFAP300, LPIN1, TTYH3, NDUFA11, TNS1, INKA1, SFT2D2, AVPR2, PRND, RABL6, SH2B2, TUBB2A, AMDHD2, KIRREL1, MIXL1, EMP3, SH3PXD2B, DAP, AFAP1L2, DENND1A, KIF24,
INKA2, PRR16, ZNF655, ENOX1, TENT4B, UGT1A6, GCHFR, CCNF, KCNQ1, LAPTM5, DNAAF19, PSMA6, CPNE4, C14orf93, UBA52, CAPN9, PHKG2, C19orf12, NIF3L1, CD44, LOC100652824, TMTC1, KCNC3, MAP7, SPG11,
SLC6A2, PTP4A3, DRAM1, LDLR, FBP1, RANBP9, MCPH1, PLEKHG3, CBX5, LMO7, KISS1R, SYT2, IL33, ADAMTS17, MAPK8IP1, DPYD, SLC16A3, RPL13A, CD3D, ELAVL4, MPC1, STX6, GIT2, PAQR7, NCEH1,
AFMID, CLNK, MGAM, CLDN15, ZC3H3, KRT78, CYP11B2, SDK2, HES5, RPAP1, GPR20, H2AX, CLDN1, IER3, ST3GAL1, LRP6, RAB33B, MPC2, MIPEP, TMEM63A, CELSR2, PLD1, HAPLN3, SMARCD2, TP73,
TCF25, EIF1AD, CADM4, ODF1, MANSC1, CNOT8, NRP1, PAPOLG, TRIM17, ITGB8, AMFR, IL20RB, FASTK, NEDD9, HIGD2A, UTRN, H2AC14, PRDX1, OS9, KIF3C, PA2G4, KCND1, SPIDR, ZNF574, KMT2E,
F10, PKP1, USP9X, FMNL2, OXSM, N4BP3, SF3B5, SLC25A16, KCNH1, JAK3, SLC27A1, NUDCD3, DNAH8, MYL6, TGM5, GPCPD1, FBXO6, KLK8, TSC22D3, TOR1A, JAKMIP1, VWF, MSRB2, PSME3IP1, PCNX2,
PLA2G4C, AOPEP, DNAJB1, DYNC1LI1, GPD1, RCOR3, CCHCR1, GPM6B, ABLIM3, ZNF471, TMEM143, ENO1, DPAGT1, ACBD4, PDE4D, ZNRF2, ASPH, ACSBG1, BRD2, DPH3, FUBP3, TRNP1, ACYP2, PNKD, TMEM54,
EXOC4, GPANK1, CCDC63, NXN, TJAP1, ADGRA3, COL12A1, NET1, ZBTB7B, PPP1R12A, ATP2B1, USPL1, SH3BP2, SCN3B, HMG20A, DAAM1, HSD3B7, KRTCAP2, PTGFRN, MAFK, PLSCR3, TCF3, CRYBB3, TNS3, WHRN,
FZD2, DNAJC14, CSNK1G2, ARHGAP10, BCOR, KRT20, PTGES2, AUP1, PJA2, GRPEL2, TERF2IP, BCO1, GLCCI1, SFRP1, NFYB, RNF19B, MDH1, DRC3, RBMS3, EPHA2, ZDHHC16, FANK1, DYRK2, IQCE, STPG1,
CREB3L3, EPHX1, TMEM9, KLK9, RBM12B, ZSWIM6, ART3, SART3, GSS, GARRE1, NSMCE2, TNNT1, NIP7, KCNA1, TMEM108, KCNE4, FOSL1, CDH3, CMKLR1, MFAP4, ISCU, GASK1B, ADAM2, SFR1, BRMS1,
PDGFB, H2AZ2, ANK3, FRG1, BMF, TPRG1, RASAL1, DGAT1, TRPM7, GRPEL1, SLC12A5, CTIF, LMTK2, HSD17B8, USH1C, CSRP2, ABCC1, ID2, TEX22, MRPL57, EFEMP2, CASP8, ADISSP, PTPRCAP, DNAAF10,
PAICS, BCLAF3, PTPA, CENPP, SLC19A2, C21orf91, RPUSD1, HMOX1, HOMER3, SLC7A10, APOE, RHOBTB1, ATP13A2, PTGDS, ASXL2, PDZRN3, SHROOM3, NFIB, TOM1L2, NXPH4, MCCC1, WNT2, CERS4, RALGPS1, ATP5F1E,
APOA4, INTS3, TMEM80, TTC21A, DLGAP4, BOK, LYSMD3, SPHK1, ZNF250, CACFD1, HEXIM2, TIPE1, CBR4, ECHS1, SLC2A6, SLC37A3, CYP1A1, SRRM1, HSPA4, FAM180A, TARBP1, SCARB2, ACRBP, MTRFR, GPR35,
SMIM5, TTF2, STUB1, GLT6D1, ADGRL4, COX14, FAM13A, RBBP9, RAB27A, UBC, BCKDHB, CDKN2B, IRF1, SNTG2, ECE1, SAMD5, MLYCD, CLTRN, CCND2, BMAL1, EIF4A2, UBE2L6, RARG, UBE2H, C16orf95,
TM9SF3, SLC4A4, PPP1R3F, TH, CMTM8, RUMY1, EPHA4, INPP5A, TNIK, PPY, XYLT1, TREX1, NBR1, PTPRS, LDB1, TCF7L2, FGF19, SEMA3B, PGM3, HES1, SLC25A39, NEU3, MYH7, VDR, VANGL2,
LYSET, BBOX1, GLP1R, RXRA, CCDC182, CDK10, PTGER2, PWWP2A, NGF, PTF1A, ANKRD13A, LRATD2, PPP2CA, SNX12, EXOC7, GFPT2, PRKAG3, FRMD4B, NDFIP2, ITSN2, PTN, TPK1, DHH, CHAD, CEP85,
YWHAG, NT5DC3, PITX2, NUP153, OGFR, GK2, HES7, WDPCP, TNF, CERK, ABHD17C, HCFC1R1, RBM26, PRKCI, HARS2, RSBN1L, CHI3L1, RIPPLY3, KRT14, PELI3, ARF4, DNAJC5B, SLC8A2, LAMA2, ARIH1,
THRSP, MDC1, KLRG2, XPR1, PAK3, GMPPB, PSAP, CTSF, MMD, SUN2, BLOC1S6, PTGFR, TPTE, PPP1R14C, COASY, GRIN2C, MOSPD3, DGCR2, PTMS, POLR2M, RNF5, NBL1, DNAJC12, EIPR1, ITPKB,
ULK2, MTRF1L, SELENON, LZTR1, TOP3A, KRT222, TRPT1, MOXD1, FGFR3, OPLAH, SMAD4, SCN4A, CDC42EP4, SMC1A, PTPN6, KRT81, ABR, CFTR, LSP1, USP44, GPR108, RDH11, EPS8L3, DVL3, FOS,
ASB3, IL4R, VTCN1, TM7SF2, TEF, LGR4, NUDT8, DHX35, PGGT1B, GRIN3B, PPP2R1A, ICAM5, RHBDL3, TXNRD3, CCDC51, FXYD4, ENPP6, CATSPERZ, RAP2A, MED12L, NT5DC2, SLC2A1, SLC30A9, SERPINA12, CUL4A,
SPINK2, UBN1, TBX1, KRABD3, TBC1D2, POLR2B, FBN2, GSK3B, INHBB, ST13, KCNA6, CELSR1, AKAP19, PDE11A, GRID1, PPIL4, RPS6KB2, RNF224, STK32C, EIF2B1, RBL2, RFLNB, TWSG1, DNAI1, CAPG,
FANCG, TYW5, KCNJ11, DAP3, PIGM, ACLY, NCOR2, CCDC88A, FBXL15, ATP12A, FAF1, CA11, ORAI2, UBB, TOMM40, SLC34A3, MRPL4, CUL1, CADM2, SEC61A1, NPAS2, AGAP3, ITPRID2, NOP9, SLC25A48,
SLC12A6, AUH, TEPSIN, SLC34A2, FBXL19, CD7, PHPT1, PPM1H, PLXNA3, ZBTB48, PLB1, INPP5K, EIF5B, MSH3, RAMP2, BCORL1, TSPYL3, MYL6B, NHSL1, ADGRL3, RAB27B, MOGAT2, NHLRC1, LRRC20, WNT7B,
CORO7, OR51E1, RPS6KA2, KLF6, METTL24, LRP4, UBE2F, ARHGEF19, AP1S2, PCF11, CRELD2, DUOX1, PAPLN, RPRM, CSNK2B, SPG7, EMC10, FOXJ1, GSK3A, SNAI3, KXD1, FOXD2, RUNX1T1, IMP3, PDLIM3,
ATP8A2, HLA-E, WDR47, YIPF3, CAVIN1, TSC22D4, MYH9, CYB5D1, OTOS, ASTN2, SIN3A, PRR5, PPL, FOXH1, PTPRR, FGF1, CNIH2, RAB40B, ETV4, ABL2, OSBPL5, HNRNPUL1, LRRC36, APEX1, YPEL2,
RPL27A, ETFB, NUDT19, LYZL6, PHLPP1, TIGD5, PSMB3, ZNF648, MAF, MYO7A, AGT, CXCL14, TMEM175, FOXF2, PDHA1, NAMPT, CYP1A2, CCDC27, TOR3A, CHST12, PDIA4, ALCAM, AMIGO3, PRAG1, GMPR,
WDR91, ANKDD1B, S100A3, SLC29A1, NUP133, ZNF142, MEF2B, ESRRA, MAP7D1, CCDC17, MTA3, COL13A1, CEP95, GRXCR2, ADAMTS2, SLC14A2, PTGES, DCTN1, POLR2I, AATF, PLEK2, CORO1A, RLN1, CTXN1, SOCS4,
CALHM5, GAL, LXN, TMC6, MORF4L1, PUS7, NUTF2, PFKP, UCK2, RNF152, MYOM1, TLR2, SLC1A5, BACH1, CEP57L1, SPOP, PAQR6, NHERF2, SETD5, RGS20, RPP40, TRAPPC2L, SLC6A9, SEMA6B, SGPL1,
NEK7, CAPN10, ZMIZ1, NFKB1, LRTM2, CYSRT1, IMMP2L, APOC3, ACVR1C, SBF2, REPS1, TNC, PDPK1, PIR, AQP3, BCL11A, SDCCAG8, CAPN1, IKBKG, PEX5, SND1, CDCA5, ECHDC2, RDH5, SYNCRIP,
ALX1, SPSB4, TALDO1, PBX3, RPS6KA1, DOCK1, PIGN, PLCH2, BBX, ZIC5, NPY4R, MFAP3L, ADAMTS20, CACNG1, ICE2, SLC39A3, VDAC1, IQGAP2, ZNF628, MPP7, CYP4F8, KCNH2, TRAF3, AZI2, CDH1,
SLC16A8, PDX1, ABCD1, PLS1, ZSWIM1, CTSD, PGS1, RHOT1, HGFAC, RIMOC1, EIF4H, ANKHD1, PLCL1, RAD9B, NECTIN1, IFNA2, IDI1, PCP2, MRPL44, TLE5, SLC4A2, CHST13, NKAIN3, PLCXD1, MDFI,
RPL41, SLC35F4, PDLIM2, NRTN, LIN7B, ZNF354C, KLF15, SMNDC1, FOXP4, OSGIN2, PBX1, PPP6C, RPL7A, OTX1, EIF2AK2, RC3H2, KCNK15, HYOU1, NHLRC2, EPHX2, EIF4ENIF1, SBSN, FZD6, PKNOX2, FOXP2,
TMX1, MUC5B, BPI, RGS2, KDM4C, H1-8, DEPP1, TMEM79, PAXX, GPATCH8, ACVR1B, ARVCF, SIK3, TP53I11, DIRAS1, TERF1, PAPSS1, ZFTA, NFKBIA, AFF3, ACOX3, CAPN5, LRP12, SPAG7, MKX,
SLC4A10, DENND4C, IRX2, PRKAB1, BRCC3, ATOH8, POSTN, KLRB1, ATP2A2, RTP4, TSPAN6, IRX4, FJX1
